Set: TNFR -> AP-1/ATF/TP53 Signaling
Species: Homo sapiens
Database: Enrichr library Elsevier Pathway Collection
Set type: genes taking part in a curated pathway
Resource: http://www.transgene.ru/disease-pathways/

Genes (39):
ATF2, CD40, CD40LG, DAXX, FAS, FASLG, FOS, JUN, LTA, MAP2K1, MAP2K2, MAP2K3, MAP2K4, MAP2K6, MAP2K7, MAP3K1, MAP3K14, MAP3K5, MAPK1, MAPK10, MAPK14, MAPK3, MAPK8, MAPK9, TNF,
TNFRSF10A, TNFRSF10B, TNFRSF13B, TNFRSF14, TNFRSF1B, TNFSF10, TNFSF13, TNFSF13B, TNFSF14, TP53, TRADD, TRAF2, TRAF5, TRAF6
